Organism: Homo sapiens
Source: Harmonizome dataset Reactome Pathways 2024
Set type: pathway
Association: protein-pathway associations from curated pathways
Measurement: association by literature curation

Genes (28):
- MCOLN1 (mucolipin TRP cation channel 1)
- MCOLN2 (mucolipin TRP cation channel 2)
- MCOLN3 (mucolipin TRP cation channel 3)
- MLKL (mixed lineage kinase domain like pseudokinase)
- RIPK1 (receptor interacting serine/threonine kinase 1)
- RIPK3 (receptor interacting serine/threonine kinase 3)
- TRPA1 (transient receptor potential cation channel subfamily A member 1)
- TRPC1 (transient receptor potential cation channel subfamily C member 1)
- TRPC3 (transient receptor potential cation channel subfamily C member 3)
- TRPC4 (transient receptor potential cation channel subfamily C member 4)
- TRPC4AP (transient receptor potential cation channel subfamily C member 4 associated protein)
- TRPC5 (transient receptor potential cation channel subfamily C member 5)
- TRPC6 (transient receptor potential cation channel subfamily C member 6)
- TRPC7 (transient receptor potential cation channel subfamily C member 7)
- TRPM1 (transient receptor potential cation channel subfamily M member 1)
- TRPM2 (transient receptor potential cation channel subfamily M member 2)
- TRPM3 (transient receptor potential cation channel subfamily M member 3)
- TRPM4 (transient receptor potential cation channel subfamily M member 4)
- TRPM5 (transient receptor potential cation channel subfamily M member 5)
- TRPM6 (transient receptor potential cation channel subfamily M member 6)
- TRPM7 (transient receptor potential cation channel subfamily M member 7)
- TRPM8 (transient receptor potential cation channel subfamily M member 8)
- TRPV1 (transient receptor potential cation channel subfamily V member 1)
- TRPV2 (transient receptor potential cation channel subfamily V member 2)
- TRPV3 (transient receptor potential cation channel subfamily V member 3)
- TRPV4 (transient receptor potential cation channel subfamily V member 4)
- TRPV5 (transient receptor potential cation channel subfamily V member 5)
- TRPV6 (transient receptor potential cation channel subfamily V member 6)

Gene list: TRP channels
Link: https://reactome.org/PathwayBrowser/#/R-HSA-3295583
